# CD40 signaling pathway

Organism: Homo sapiens
Source: Harmonizome dataset GO Biological Process Annotations 2023
Set type: biological process
Association: gene-biological process associations from curated gene annotations
Measurement: association by literature curation

A series of molecular signals initiated by the binding of the cell surface receptor CD40 to one of its physiological ligands, and ending with regulation of a downstream cellular process, e.g. transcription. (Gene Ontology, GO_0023035)

Genes (9):
- CD40 (CD40 molecule)
- CD40LG (CD40 ligand)
- CD86 (CD86 molecule)
- ITGA5 (integrin subunit alpha 5)
- ITGB1 (integrin subunit beta 1)
- PHB1 (prohibitin 1)
- PHB2 (prohibitin 2)
- RNF31 (ring finger protein 31)
- TNIP2 (TNFAIP3 interacting protein 2)

Link: http://amigo.geneontology.org/amigo/term/GO_0023035
